Organism: Homo sapiens
Source: Rat Genome Database disease ontology annotations
Evidence codes: IAGP association of genotype and phenotype; ISS sequence or structural similarity

Genes annotated directly (43):
- CCDC39 (coiled-coil domain 39 molecular ruler complex subunit): IAGP from ClinVar; IAGP from ClinVar PMID:16199547; IAGP from ClinVar PMID:17576681; 9 more
- CCDC40 (coiled-coil domain 40 molecular ruler complex subunit): IAGP from ClinVar; IAGP from ClinVar PMID:16199547; IAGP from ClinVar PMID:17576681; 7 more
- CCNO (cyclin O): IAGP from ClinVar PMID:16199547; IAGP from ClinVar PMID:17576681; IAGP from ClinVar PMID:24747639; 3 more
- CYBB (cytochrome b-245 beta chain): IAGP from ClinVar PMID:28492532
- DAW1 (dynein assembly factor with WD repeats 1): IAGP from ClinVar; IAGP from ClinVar PMID:25741868; ISS from MouseDO
- DNAAF1 (dynein axonemal assembly factor 1): IAGP from ClinVar; IAGP from ClinVar PMID:16199547; IAGP from ClinVar PMID:17576681; 8 more
- DNAAF11 (dynein axonemal assembly factor 11): IAGP from ClinVar; IAGP from ClinVar PMID:23122589; IAGP from ClinVar PMID:25741868; 1 more
- DNAAF19 (dynein axonemal assembly factor 19): IAGP from ClinVar; IAGP from ClinVar PMID:16199547; IAGP from ClinVar PMID:17576681; 4 more
- DNAAF2 (dynein axonemal assembly factor 2): IAGP from ClinVar; IAGP from ClinVar PMID:17576681; IAGP from ClinVar PMID:19052621; 3 more
- DNAAF3 (dynein axonemal assembly factor 3): IAGP from ClinVar; IAGP from ClinVar PMID:25741868; IAGP from ClinVar PMID:28492532
- DNAAF5 (dynein axonemal assembly factor 5): IAGP from ClinVar; IAGP from ClinVar PMID:16199547; IAGP from ClinVar PMID:17576681; 5 more
- DNAAF6 (dynein axonemal assembly factor 6): IAGP from ClinVar PMID:30067075
- DNAH1 (dynein axonemal heavy chain 1): IAGP from ClinVar PMID:25741868
- DNAH11 (dynein axonemal heavy chain 11): IAGP from ClinVar; IAGP from ClinVar PMID:12142464; IAGP from ClinVar PMID:16199547; 14 more
- DNAH5 (dynein axonemal heavy chain 5): IAGP from ClinVar; IAGP from ClinVar PMID:11062149; IAGP from ClinVar PMID:11788826; 27 more
- DNAH7 (dynein axonemal heavy chain 7): IAGP from ClinVar; IAGP from ClinVar PMID:25741868
- DNAH8 (dynein axonemal heavy chain 8): IAGP from ClinVar PMID:16199547; IAGP from ClinVar PMID:17576681; IAGP from ClinVar PMID:19763152; 4 more
- DNAH9 (dynein axonemal heavy chain 9): IAGP from ClinVar PMID:25741868
- DNAI1 (dynein axonemal intermediate chain 1): IAGP from ClinVar; IAGP from ClinVar PMID:11231901; IAGP from ClinVar PMID:11713099; 9 more
- DNAI2 (dynein axonemal intermediate chain 2): IAGP from ClinVar; IAGP from ClinVar PMID:16199547; IAGP from ClinVar PMID:17576681; 5 more
- DNAJB13 (DnaJ heat shock protein family (Hsp40) member B13): IAGP from ClinVar PMID:25741868
- DNAL1 (dynein axonemal light chain 1): IAGP from ClinVar PMID:21496787; IAGP from ClinVar PMID:25741868
- DRC1 (dynein regulatory complex subunit 1): IAGP from ClinVar PMID:16199547; IAGP from ClinVar PMID:17576681; IAGP from ClinVar PMID:23354437; 3 more
- DRC2 (dynein regulatory complex subunit 2): IAGP from ClinVar PMID:25741868
- DRC4 (dynein regulatory complex subunit 4): IAGP from ClinVar PMID:25741868
- HYDIN (HYDIN axonemal central pair apparatus protein): IAGP from ClinVar PMID:25741868
- MCIDAS (multiciliate differentiation and DNA synthesis associated cell cycle protein): IAGP from ClinVar PMID:16199547; IAGP from ClinVar PMID:17576681; IAGP from ClinVar PMID:24033266; 3 more
- NEK10 (NIMA related kinase 10): IAGP from ClinVar PMID:25741868
- NME8 (NME/NM23 family member 8): IAGP from ClinVar; IAGP from ClinVar PMID:16199547; IAGP from ClinVar PMID:24033266; 2 more
- ODAD1 (outer dynein arm docking complex subunit 1): IAGP from ClinVar; IAGP from ClinVar PMID:16199547; IAGP from ClinVar PMID:17576681; 3 more
- ODAD2 (outer dynein arm docking complex subunit 2): IAGP from ClinVar; IAGP from ClinVar PMID:16199547; IAGP from ClinVar PMID:17576681; 4 more
- ODAD3 (outer dynein arm docking complex subunit 3): IAGP from ClinVar PMID:25741868
- ODAD4 (outer dynein arm docking complex subunit 4): IAGP from ClinVar PMID:25741868
- OFD1 (OFD1 centriole and centriolar satellite protein): IAGP from ClinVar; IAGP from ClinVar PMID:11179005; IAGP from ClinVar PMID:16783569; 5 more
- RAG1 (recombination activating 1): IAGP from ClinVar PMID:11133745; IAGP from ClinVar PMID:16960852
- RPGR (retinitis pigmentosa GTPase regulator): IAGP from ClinVar; IAGP from ClinVar PMID:10480356; IAGP from ClinVar PMID:10482958; 32 more
- RSPH1 (radial spoke head component 1): IAGP from ClinVar PMID:16199547; IAGP from ClinVar PMID:17576681; IAGP from ClinVar PMID:23993197; 3 more
- RSPH3 (radial spoke head 3): IAGP from ClinVar PMID:25741868
- RSPH4A (radial spoke head component 4A): IAGP from ClinVar; IAGP from ClinVar PMID:16199547; IAGP from ClinVar PMID:17576681; 5 more
- RSPH9 (radial spoke head component 9): IAGP from ClinVar; IAGP from ClinVar PMID:16199547; IAGP from ClinVar PMID:19200523; 5 more
- SPAG1 (sperm associated antigen 1): IAGP from ClinVar; IAGP from ClinVar PMID:24033266; IAGP from ClinVar PMID:25741868; 1 more
- SPEF2 (sperm flagellar and cilia associated 2): IAGP from ClinVar PMID:25741868; IAGP from ClinVar PMID:31942643; ISS from MouseDO
- ZMYND10 (zinc finger MYND-type containing 10): IAGP from ClinVar PMID:16199547; IAGP from ClinVar PMID:17576681; IAGP from ClinVar PMID:23891469; 2 more

Genes annotated directly: ISS from MouseDO (8):
- AP1B1 (adaptor related protein complex 1 subunit beta 1)
- CBY1 (chibby 1, beta catenin antagonist)
- CIROZ (ciliated left-right organizer protein containing ZP-N domains)
- DPCD
- PCSK5 (proprotein convertase subtilisin/kexin type 5)
- SLIT2 (slit guidance ligand 2)
- TTLL1 (TTL family tubulin polyglutamylase complex subunit L1)
- TUBB4B (tubulin beta 4B class IVb)

Further genes annotated to more specific terms (32):
- AFG2A (AAA ATPase AFG2A)
- BRWD1 (bromodomain and WD repeat domain containing 1)
- CENPF (centromere protein F)
- CFAP221 (cilia and flagella associated protein 221)
- CFAP298 (cilia and flagella associated protein 298)
- CFAP300 (cilia and flagella associated protein 300)
- CFAP54 (cilia and flagella associated protein 54)
- CFAP74 (cilia and flagella associated protein 74)
- CFTR (CF transmembrane conductance regulator)
- CLXN (calaxin)
- CREBBP (CREB binding lysine acetyltransferase)
- DNAAF4 (dynein axonemal assembly factor 4)
- DNAH6 (dynein axonemal heavy chain 6)
- DVL1 (dishevelled segment polarity protein 1)
- E2F6 (E2F transcription factor 6)
- FOXJ1 (forkhead box J1)
- GAS2L2 (growth arrest specific 2 like 2)
- GIPC3 (GIPC PDZ domain containing family member 3)
- KCNN4 (potassium calcium-activated channel subfamily N member 4)
- LOC101928350 (uncharacterized LOC101928350)
- LOC107457585
- LRRC56 (leucine rich repeat containing 56)
- MBL2 (mannose binding lectin 2)
- MPEG1 (macrophage expressed 1)
- NFKB1 (nuclear factor kappa B subunit 1)
- NME5 (NME/NM23 family member 5)
- PGK1 (phosphoglycerate kinase 1)
- SAMD9L (sterile alpha motif domain containing 9 like)
- STK36 (serine/threonine kinase 36)
- TNNI3 (troponin I3, cardiac type)
- TP73 (tumor protein p73)
- TTC12 (tetratricopeptide repeat domain 12)

Disease: primary ciliary dyskinesia
A ciliopathy that is characterized by impaired function of the cilia lining the respiratory tract (lower and upper, sinuses, Eustachian tube, middle ear) and fallopian tube.
Identifier: DOID:9562
Synonyms: immotile ciliary syndrome
Parent terms: is a Ciliary Motility Disorders
Child terms with annotated genes: Kartagener syndrome (23); primary ciliary dyskinesia 55 (2); primary ciliary dyskinesia 46 (1); primary ciliary dyskinesia 47 and lissencephaly (1); primary ciliary dyskinesia 48 (1); primary ciliary dyskinesia 49 (1); primary ciliary dyskinesia 50 (2); primary ciliary dyskinesia 51 (1); primary ciliary dyskinesia 52 (1); primary ciliary dyskinesia 53 (1); primary ciliary dyskinesia 54 (1); primary ciliary dyskinesia 37 (3); primary ciliary dyskinesia 1 (2); Stromme syndrome (1); primary ciliary dyskinesia 21 (1); primary ciliary dyskinesia 22 (2); primary ciliary dyskinesia 14 (1); primary ciliary dyskinesia 3 (10); primary ciliary dyskinesia 29 (1); primary ciliary dyskinesia 12 (2); primary ciliary dyskinesia 11 (1); primary ciliary dyskinesia 32 (1); primary ciliary dyskinesia 18 (1); primary ciliary dyskinesia 7 (2); primary ciliary dyskinesia 6 (1); primary ciliary dyskinesia 28 (1); primary ciliary dyskinesia 19 (1); primary ciliary dyskinesia 23 (1); primary ciliary dyskinesia 34 (1); primary ciliary dyskinesia 27 (1); primary ciliary dyskinesia 10 (1); primary ciliary dyskinesia 16 (1); primary ciliary dyskinesia 25 (1); primary ciliary dyskinesia 5 (1); primary ciliary dyskinesia 13 (1); primary ciliary dyskinesia 33 (1); primary ciliary dyskinesia 35 (1); primary ciliary dyskinesia 17 (1); primary ciliary dyskinesia 9 (11); primary ciliary dyskinesia 15 (1); primary ciliary dyskinesia 30 (1); primary ciliary dyskinesia 20 (1); primary ciliary dyskinesia 2 (3); primary ciliary dyskinesia 26 (1); primary ciliary dyskinesia 24 (1); primary ciliary dyskinesia 36 (1); primary ciliary dyskinesia 44 (1); primary ciliary dyskinesia 38 (1); primary ciliary dyskinesia 40 (4); primary ciliary dyskinesia 39 (1); primary ciliary dyskinesia 42 (1); primary ciliary dyskinesia 43 (1); primary ciliary dyskinesia 45 (2); primary ciliary dyskinesia 41 (1)
